Organism: Homo sapiens
Source: Harmonizome dataset GeneRIF Biological Term Annotations
Set type: biological term
Association: gene-biological term associations from literature-supported statements describing functions of genes
Measurement: association by literature curation

Genes (63):
TRPS1, MRE11, PARK7, NF2, CENPC, EZH2, SMAD4, CCND1, MDC1, SP3, CASP8, YY1, PIAS3, FOXL2, NFKB1, TERF1, NR5A2, RAD54L2, SLC1A2, PIAS1, SOD1, CAV3, DAXX, TOP1, NFE2,
MRTFA, MAF, CDKN2A, GPS2, RNF4, NBN, GTF2IRD1, TGFB1, NR5A1, KDM5B, CPEB1, IRF2, PTBP2, SUMO2, PIAS4, SNCA, SUZ12, SOX9, HMGN2, UBE2I, MDM2, SUMO1, TRIM28, SUMO3, TP63,
H2AX, STAR, MEF2C, GNL3, H4C16, RORA, CPAP, RB1, ZHX1, IRF8, HSF2, TP53, BCL11A

Set: sumoylated
